5HT1 type receptor mediated signaling pathway
Homo sapiens, PANTHER Pathway, Enrichment Map gene sets

Identifier: P04373

Genes (34):
ADCY2, ADCY7, GNAI1, GNAI2, GNAI3, GNAO1, GNB1, GNB2, GNB3, GNB4, GNB5, GNG10, GNG11, GNG12, GNG2, GNG3, GNG4, GNG5, GNG7, GNG8, GNGT2, HTR1A, HTR1B, HTR1D, HTR1E,
HTR1F, KCNK3, KCNK9, PRKACA, PRKACB, PRKACG, PRKAR2A, PRKAR2B, PRKX
